GO term: negative regulation of exocytosis
Species: Bos taurus
Database: Gene Ontology annotations
Description: Any process that stops, prevents, or reduces the frequency, rate or extent of exocytosis.
Identifier: GO:0045920
Synonyms: down regulation of exocytosis; down-regulation of exocytosis; downregulation of exocytosis
Parent terms: is a regulation of exocytosis; is a negative regulation of secretion by cell
Regulates: negatively regulates exocytosis
Child terms with annotated genes: negative regulation of regulated secretory pathway (7); negative regulation of exosomal secretion (2)
Aspect: biological process
Evidence codes: IDA direct assay; IEA electronic annotation; ISS sequence or structural similarity

Genes annotated directly (4):
- ANXA1 (annexin A1): involved in, IEA; ISS
- DNM1 (dynamin 1): involved in, IDA PMID:20702699
- SNCA (synuclein alpha): involved in, IEA
- SYP (synaptophysin): involved in, IDA PMID:20702699

Further genes annotated to more specific terms (9):
RAP1B, ATP9A, VPS4B, A0A3Q1NCE9, CD84, RAP1A, NCKAP1L, CBARP, STXBP3
